Organism: Homo sapiens
Source: Harmonizome dataset HMDB Metabolites of Enzymes
Set type: metabolite
Association: protein-metabolite associations by manual literature curation
Measurement: association by literature curation

Genes (60):
- A4GALT (alpha 1,4-galactosyltransferase (P1PK blood group))
- ABCA7 (ATP binding cassette subfamily A member 7)
- ACER1 (alkaline ceramidase 1)
- ACER2 (alkaline ceramidase 2)
- ASAH1 (N-acylsphingosine amidohydrolase 1)
- ASAH2 (N-acylsphingosine amidohydrolase 2)
- ASAH2B (N-acylsphingosine amidohydrolase 2B)
- B3GALT5 (beta-1,3-galactosyltransferase 5)
- B3GNT5 (UDP-GlcNAc:betaGal beta-1,3-N-acetylglucosaminyltransferase 5)
- B4GALT6 (beta-1,4-galactosyltransferase 6)
- CD1A (CD1a molecule)
- CD1B (CD1b molecule)
- CD1C (CD1c molecule)
- CD1D (CD1d molecule)
- CD1E (CD1e molecule)
- CERS1 (ceramide synthase 1)
- CERS5 (ceramide synthase 5)
- CERT1 (ceramide transporter 1)
- CPTP (ceramide-1-phosphate transfer protein)
- ENPP7 (ectonucleotide pyrophosphatase/phosphodiesterase 7)
- GAL3ST1 (galactose-3-O-sulfotransferase 1)
- GALC (galactosylceramidase)
- GBA1 (glucosylceramidase beta 1)
- GBA2 (glucosylceramidase beta 2)
- GBGT1 (globoside alpha-1,3-N-acetylgalactosaminyltransferase 1 (FORS blood group))
- GLTP (glycolipid transfer protein)
- GLTPD2 (glycolipid transfer protein domain containing 2)
- GM2A (ganglioside GM2 activator)
- GPAA1 (glycosylphosphatidylinositol anchor attachment 1)
- KLRB1 (killer cell lectin like receptor B1)
- LBP (lipopolysaccharide binding protein)
- NPC2 (NPC intracellular cholesterol transporter 2)
- PIGA (phosphatidylinositol glycan anchor biosynthesis class A)
- PIGB (phosphatidylinositol glycan anchor biosynthesis class B)
- PIGC (phosphatidylinositol glycan anchor biosynthesis class C)
- PIGF (phosphatidylinositol glycan anchor biosynthesis class F)
- PIGG (phosphatidylinositol glycan anchor biosynthesis class G (EMM blood group))
- PIGH (phosphatidylinositol glycan anchor biosynthesis class H)
- PIGK (phosphatidylinositol glycan anchor biosynthesis class K)
- PIGL (phosphatidylinositol glycan anchor biosynthesis class L)
- PIGM (phosphatidylinositol glycan anchor biosynthesis class M)
- PIGN (phosphatidylinositol glycan anchor biosynthesis class N)
- PIGO (phosphatidylinositol glycan anchor biosynthesis class O)
- PIGP (phosphatidylinositol glycan anchor biosynthesis class P)
- PIGQ (phosphatidylinositol glycan anchor biosynthesis class Q)
- PIGS (phosphatidylinositol glycan anchor biosynthesis class S)
- PIGT (phosphatidylinositol glycan anchor biosynthesis class T)
- PIGU (phosphatidylinositol glycan anchor biosynthesis class U)
- PIGV (phosphatidylinositol glycan anchor biosynthesis class V)
- PIGW (phosphatidylinositol glycan anchor biosynthesis class W)
- PIGX (phosphatidylinositol glycan anchor biosynthesis class X)
- PIGY (phosphatidylinositol glycan anchor biosynthesis class Y)
- PIGZ (phosphatidylinositol glycan anchor biosynthesis class Z (Gwada blood group))
- PLEKHA8 (pleckstrin homology domain containing A8)
- PLEKHA8P1 (pleckstrin homology domain containing A8 pseudogene 1)
- SMPD1 (sphingomyelin phosphodiesterase 1)
- SMPD2 (sphingomyelin phosphodiesterase 2)
- SMPD3 (sphingomyelin phosphodiesterase 3)
- SMPD4 (sphingomyelin phosphodiesterase 4)
- UGCG (UDP-glucose ceramide glucosyltransferase)

Gene set: Galactosylceramide (d18:1/14:0)
Link: http://www.hmdb.ca/metabolites/HMDB12321
